Organism: Danio rerio
Source: ZFIN single-gene phenotypes, by affected structure or process
Aspect: biological process

Genes whose perturbation gives this phenotype (2):
- gjd6 (gap junction protein delta 6): (disrupted) gjd6<jk65/jk65> (TL) ZDB-PUB-080326-9
- smad4a (SMAD family member 4a): (disrupted) WT + MO6-smad4a ZDB-PUB-160802-5

Further genes annotated to more specific terms (38):
- atp1a1a.1 (ATPase Na+/K+ transporting subunit alpha 1a, tandem duplicate 1)
- bue
- cald1b (caldesmon 1b)
- cmlc1 (cardiac myosin light chain-1)
- ctr9 (CTR9 component of Paf1/RNA polymerase II complex)
- ddl
- dvl2 (dishevelled segment polarity protein 2)
- elk
- erbb2 (erb-b2 receptor tyrosine kinase 2)
- flncb (filamin C, gamma b (actin binding protein 280))
- fzd7a (frizzled class receptor 7a)
- gata6 (GATA binding protein 6)
- gja3 (gap junction protein, alpha 3)
- hand2 (heart and neural crest derivatives expressed 2)
- hnf1ba (HNF1 homeobox Ba)
- isl1a (ISL LIM homeobox 1a)
- mbz
- mef2ca (myocyte enhancer factor 2ca)
- mef2cb (myocyte enhancer factor 2cb)
- mstnb (myostatin b)
- ndrg4 (NDRG family member 4)
- nkx2.7 (NK2 transcription factor related 7)
- npr3 (natriuretic peptide receptor 3)
- nr2f1a (nuclear receptor subfamily 2, group F, member 1a)
- pbx4 (pre-B-cell leukemia transcription factor 4)
- rbx1 (ring-box 1, E3 ubiquitin protein ligase)
- robo1 (roundabout, axon guidance receptor, homolog 1 (Drosophila))
- scn12aa (sodium channel, voltage gated, type XII, alpha a)
- scn5lab (sodium channel, voltage gated, type V-like, alpha b)
- shk
- slc4a1a (solute carrier family 4 member 1a (Diego blood group))
- smyd1b (SET and MYND domain containing 1b)
- tbx20 (T-box transcription factor 20)
- tln1 (talin 1)
- tmem88a (transmembrane protein 88 a)
- tnnc1a (troponin C type 1a (slow))
- ttn.2 (titin, tandem duplicate 2)
- wwtr1 (WW domain containing transcription regulator 1)

Phenotype: cardiac muscle tissue development
The process whose specific outcome is the progression of cardiac muscle over time, from its formation to the mature structure.
Identifier: GO:0048738
Synonyms: heart muscle development
Parent terms: is a striated muscle tissue development; part of heart development
Child terms with annotated genes: cardiac conduction system development (10); ventricular cardiac muscle tissue development (2); cardiac muscle cell differentiation (18); cardiac muscle tissue morphogenesis (7); cardiac muscle tissue growth (8)
